Transcription factor: sob (sister of odd and bowl)
Species: Drosophila melanogaster
Database: TFLink, small- and large-scale evidence

Targets (2):
ATPsynbeta, ng1
